GO Biological Process Annotations 2015
Organism: Homo sapiens
Source: Harmonizome

ultradian rhythm: ENOX2
  The specific actions or reactions of an organism that recur with a regularity more frequent than every 24 hours. (Gene Ontology, GO_0007624)
positive regulation of acrosome reaction: CACNA1H, GLRA1, PLB1, PLCB1, ZP3, ZP4
  Any process that activates or increases the frequency, rate or extent of the acrosome reaction. (Gene Ontology, GO_2000344)
male mating behavior: DMRTA1, GRIN1, HEXB, NCOA1, OXT, PTEN
  The specific behavior of a male organism that is associated with reproduction. (Gene Ontology, GO_0060179)
interleukin-8-mediated signaling pathway: CXCR1, CXCR2
  A series of molecular signals initiated by the binding of interleukin-8 to a receptor on the surface of a cell, and ending with regulation of a downstream cellular process, e.g. transcription. (Gene Ontology, GO_0038112)
response to ozone: CYP2E1, EDN1, NGF, SCGB1A1, TACR1
  Any process that results in a change in state or activity of a cell or an organism (in terms of movement, secretion, enzyme production, gene expression, etc.) as a result of a ozone stimulus. (Gene Ontology, GO_0010193)
pancreatic a cell differentiation: GATA6, INSM1, RFX6
  The process in which relatively unspecialized cells acquire specialized structural and functional features of a pancreatic A cell. A pancreatic A cell is a cell in the pancreas that secretes glucagon. (Gene Ontology, GO_0003310)
multi-organism membrane fusion: GAS6, HYAL2, NECTIN2
  The membrane organization process that joins two lipid bilayers to form a single membrane, involving more than one organism. (Gene Ontology, GO_0044800)
thymidine catabolic process: DPYD
  The chemical reactions and pathways resulting in the breakdown of thymidine, deoxyribosylthymine thymine 2-deoxyriboside, a deoxynucleoside very widely distributed but occurring almost entirely as phosphoric esters in deoxynucleotides and deoxyribonucleic acid, DNA. (Gene Ontology, GO_0006214)
gdp-l-fucose biosynthetic process: GMDS, GFUS
  The chemical reactions and pathways resulting in the formation of GDP-L-fucose, a substance composed of L-fucose in glycosidic linkage with guanosine diphosphate. (Gene Ontology, GO_0042350)
pulmonary valve formation: GJA5, TBX20
  The developmental process pertaining to the initial formation of the pulmonary valve from unspecified parts. This process begins with the specific processes that contribute to the appearance of the discrete structure and ends when the structural rudiment is recognizable. (Gene Ontology, GO_0003193)
positive regulation of extracellular matrix disassembly: DDR2, MELTF
  Any process that increases the rate, frequency or extent of extracellular matrix disassembly. Extracellular matrix disassembly is a process that results in the breakdown of the extracellular matrix. (Gene Ontology, GO_0090091)
neuroblast migration: SIX3
  The orderly movement of a neuroblast from one site to another, often during the development of a multicellular organism or multicellular structure. A neuroblast is any cell that will divide and give rise to a neuron. (Gene Ontology, GO_0097402)
skeletal muscle hypertrophy: MYOC
  The enlargement or overgrowth of all or part of an organ due to an increase in size (not length) of individual muscle fibers without cell division. In the case of skeletal muscle cells this happens due to the additional synthesis of sarcomeric proteins and assembly of myofibrils. (Gene Ontology, GO_0014734)
3'-utr-mediated mrna destabilization: CPEB3, QKI, TRIM71
  An mRNA destabilization process in which one or more RNA-binding proteins associate with the 3'-untranslated region (UTR) of an mRNA. (Gene Ontology, GO_0061158)
lymphatic endothelial cell differentiation: ACVR2B, ACVRL1, BMPR2, PROX1, SOX18
  The process in which a venous blood vessel endothelial cell acquires specialized features of a lymphatic vessel endothelial cell, a thin flattened cell that lines the inside surfaces of lymph vessels. (Gene Ontology, GO_0060836)
maintenance of centrosome location: ASPM, TBCCD1
  Any process in which a centrosome is maintained in a specific location within a cell and prevented from moving elsewhere. (Gene Ontology, GO_0051661)
hindbrain morphogenesis: DLC1, GSX2, HES1, HES3
  The process in which the anatomical structure of the hindbrain is generated and organized. The hindbrain is the region consisting of the medulla, pons and cerebellum. Areas of the hindbrain control motor and autonomic functions. (Gene Ontology, GO_0021575)
lung goblet cell differentiation: AGR2, HOXA5, SPDEF
  The process in which a relatively unspecialized cell acquires specialized features of a lung goblet cell. A goblet cell is a cell of the epithelial lining that produces and secretes mucins. (Gene Ontology, GO_0060480)
plasma cell differentiation: LGALS1, LGALS8, NKX2-3
  The process in which a B cell acquires the specialized features of a plasma cell. A plasma cell is a lymphocyte which develops from a B cell and produces high amounts of antibody. (Gene Ontology, GO_0002317)
pericardium morphogenesis: DLL4, LRP6, NOTCH1, TBX20
  The process in which the anatomical structure of the pericardium is generated and organized. (Gene Ontology, GO_0003344)
protein palmitoleylation: CD4
  The covalent attachment of a palmitoleyl group to a protein. (Gene Ontology, GO_0045234)
protein-pyridoxal-5-phosphate linkage: CTH, GAD1
  The formation of a linkage between a protein amino acid and pyridoxal-5-phosphate. (Gene Ontology, GO_0018352)
interleukin-9-mediated signaling pathway: IL9R
  A series of molecular signals initiated by the binding of interleukin-9 to a receptor on the surface of a cell, and ending with regulation of a downstream cellular process, e.g. transcription. (Gene Ontology, GO_0038113)
vesicle uncoating: DNAJC6, GAK, HSPA8, SYNJ1, VPS4A
  A protein depolymerization process that results in the disassembly of vesicle coat proteins. (Gene Ontology, GO_0072319)
regulation of protein complex stability: ATG14, SNF8
  Any process that affects the structure and integrity of a protein complex by altering the likelihood of its assembly or disassembly. (Gene Ontology, GO_0061635)
kidney mesenchyme morphogenesis: BMP7, OSR1, SMAD4
  The process in which the anatomical structures of a kidney mesenchymal tissue are generated and organized. Kidney mesenchyme is the tissue made up of loosely connected mesenchymal cells in the kidney. (Gene Ontology, GO_0072131)
chondrocyte hypertrophy: MEX3C, RARG, SOX9, TGFBR2
  The growth of a chondrocyte, where growth contributes to the progression of the chondrocyte over time. (Gene Ontology, GO_0003415)
trna nucleoside ribose methylation: FTSJ1
  The process that results in the modification of the sugar of a nucleoside in tRNA at the 2'O position. (Gene Ontology, GO_0002128)
sympathetic neuron projection extension: NRP1, NRP2, SEMA3A, SEMA3F
  Long distance growth of a single sympathetic neuron projection involved in cellular development. A neuron projection is a prolongation or process extending from a nerve cell, e.g. an axon or dendrite. (Gene Ontology, GO_0097490)
pronephric field specification: PAX2, PAX8
  The process in which regions of the embryo are delineated into the area in which the pronephric kidney will develop. (Gene Ontology, GO_0039003)
